GO term: positive regulation of lamellipodium morphogenesis
Species: Drosophila melanogaster
Database: Gene Ontology annotations
Description: Any process that activates or increases the frequency, rate or extent of lamellipodium morphogenesis.
Identifier: GO:2000394
Parent terms: is a positive regulation of developmental process; is a positive regulation of lamellipodium organization; is a regulation of lamellipodium morphogenesis
Regulates: positively regulates lamellipodium morphogenesis
Aspect: biological process
Evidence codes: IMP mutant phenotype

Genes annotated directly (1):
- Naus (Nausicaa): involved in, IMP PMID:31164339
